GO term: brain morphogenesis
Species: Mus musculus
Database: Gene Ontology annotations
Description: The process in which the anatomical structures of the brain are generated and organized. The brain is one of the two components of the central nervous system and is the center of thought and emotion. It is responsible for the coordination and control of bodily activities and the interpretation of information from the senses (sight, hearing, smell, etc.).
Identifier: GO:0048854
Parent terms: is a animal organ morphogenesis; part of brain development
Child terms with annotated genes: forebrain morphogenesis (18); midbrain morphogenesis (1)
Aspect: biological process
Evidence codes: IEA electronic annotation; IGI genetic interaction; IMP mutant phenotype; ISO sequence orthology

Genes annotated directly (28):
- Cdh2 (cadherin 2): acts upstream of or within, IGI with Emx1 PMID:25100583
- Spef2 (sperm flagellar 2): acts upstream of or within, IMP PMID:21715716
- Emx1 (empty spiracles homeobox 1): acts upstream of or within, IGI with Zfp335 PMID:23178126; IGI with Afdn PMID:25100583; IGI with Cdh2 PMID:25100583
- Mir124a-1 (microRNA 124a-1): acts upstream of or within, IMP PMID:21857657
- Ctnna2 (catenin alpha 2): involved in, IMP PMID:12089526; IMP PMID:16691566
- Nfix (nuclear factor I/X): acts upstream of or within, IMP PMID:30503862
- Zfp335 (zinc finger protein 335): acts upstream of or within, IGI with Emx1 PMID:23178126; IMP PMID:23178126
- Pten (phosphatase and tensin homolog): involved in, IMP PMID:19208814
- Fancc (Fanconi anemia, complementation group C): acts upstream of or within, IGI with Foxo3 PMID:24483844
- Fancd2 (Fanconi anemia, complementation group D2): acts upstream of or within, IGI with Foxo3 PMID:24483844
- Shank3 (SH3 and multiple ankyrin repeat domains 3): involved in, IMP PMID:21423165
- Bbs4 (Bardet-Biedl syndrome 4): acts upstream of or within, IMP PMID:18032602
- Bbs2 (Bardet-Biedl syndrome 2): acts upstream of or within, IMP PMID:18032602
- Pax2 (paired box 2): involved in, IMP PMID:8951055
- Slc4a10 (solute carrier family 4, sodium bicarbonate cotransporter-like, member 10): acts upstream of or within, IMP PMID:18165320
- Gba1 (glucosylceramidase beta 1): acts upstream of or within, IMP PMID:17954912
- Slc6a4 (solute carrier family 6 (neurotransmitter transporter, serotonin), member 4): involved in, IMP PMID:19208814
- Akt3 (Akt serine/threonine kinase 3): acts upstream of or within, IMP PMID:15713641
- Mkks (McKusick-Kaufman syndrome): acts upstream of or within, IMP PMID:18032602
- Foxo3 (forkhead box O3): acts upstream of or within, IGI with Fancd2, Fancc PMID:24483844
- Psen1 (presenilin 1): acts upstream of or within, IGI with Psen2 PMID:17614943 | involved in, IEA
- Pcnt (pericentrin (kendrin)): acts upstream of or within, IMP PMID:20096683
- Pafah1b1 (platelet-activating factor acetylhydrolase, isoform 1b, subunit 1): involved in, IEA; ISO
- Afdn (afadin, adherens junction formation factor): acts upstream of or within, IGI with Emx1 PMID:25100583
- Psen2 (presenilin 2): acts upstream of or within, IGI with Psen1 PMID:17614943 | involved in, IEA
- Magee2 (MAGE family member E2): acts upstream of or within, IMP PMID:34464968
- Vps51 (VPS51 GARP complex subunit): involved in, IEA; ISO
- Bbs1 (Bardet-Biedl syndrome 1): acts upstream of or within, IMP PMID:18032602

Further genes annotated to more specific terms (18):
Gak, Gsx2, Sox2, Duox2, Gdf7, Otx2, Smo, Tuba1a, Nf1, Hesx1, Uchl5, Prop1, Ift88, Otx1, Wnt5a, Hhex, Sos1, Fgf8
